Organism: Rattus norvegicus
Source: Rat Genome Database, Mammalian Phenotype annotations

Genes whose perturbation gives this phenotype (2):
- Gla (galactosidase, alpha): PMID:36660199
- Cplx1 (complexin 1): PMID:31875236

Phenotype: decreased grooming behavior
reduced amount of time spent cleaning and/or keeping outward appearance tidy (self, mate or offspring)
Identifier: MP:0001442
Synonyms: decreased grooming behaviour; reduced grooming behavior; reduced grooming behaviour
Parent terms: is a abnormal grooming behavior
